Organism: Rattus norvegicus
Source: Gene Ontology annotations
Aspect: biological process
Evidence codes: IEA electronic annotation; ISO sequence orthology; ISS sequence or structural similarity

Genes annotated directly (3):
- Gnas (GNAS complex locus): involved in, ISS; ISO
- Pth (parathyroid hormone): involved in, IEA; ISO
- Pth1r (parathyroid hormone 1 receptor): involved in, ISO

GO term: renal phosphate excretion
The elimination of phosphate ions from peritubular capillaries (or surrounding hemolymph in invertebrates) into the renal tubules to be incorporated subsequently into the urine.
Identifier: GO:0044722
Synonyms: renal phosphate ion excretion
Parent terms: is a renal tubular secretion
